Organism: Rattus norvegicus
Source: Alliance of Genome Resources disease annotations
Evidence codes: IEA electronic annotation

Associated genes (1):
- Cplane1 (ciliogenesis and planar polarity effector complex subunit 1): implicated via orthology, IEA based on CPLANE1 (Hsa)

Disease: Joubert syndrome with orofaciodigital defect
A Joubert syndrome that is characterized by orofaciodigital defect.
Identifier: DOID:0060376
Synonyms: OFD6; OFDS VI; oral-facial-digital syndrome, type 6; Oral-Facial-Digital Syndrome, Type VI; Orofaciodigital syndrome 6; OROFACIODIGITAL SYNDROME TYPE 6
Parent terms: is a Joubert syndrome; is a orofaciodigital syndrome
